Organism: Macaca mulatta
Source: Gene Ontology annotations
Aspect: cellular component
Evidence codes: IEA electronic annotation

Genes annotated directly (3):
- PPIH (peptidylprolyl isomerase H): part of, IEA
- PRPF4 (pre-mRNA splicing tri-snRNP complex factor PRPF4): part of, IEA
- SART3 (spliceosome associated factor 3, U4/U6 recycling protein): colocalizes with, IEA

GO term: U4/U6 snRNP
A ribonucleoprotein complex that contains the extensively base paired small nuclear RNAs U4 and U6, a heptameric ring of Sm proteins associated with U4, the Lsm2-8 heptameric ring complex associated with U6, as well as several proteins that are unique to the U4 snRNP or U6 snRNPs, some of which remain associated with the U4/U6 snRNA both while the U4 snRNP is free or assembled into a series of spliceosomal complexes.
Identifier: GO:0071001
Parent terms: is a spliceosomal snRNP complex
